single fertilization
Sus scrofa, Gene Ontology annotations

The union of male and female gametes to form a zygote.

Identifier: GO:0007338
Parent terms: is a fertilization
Child terms with annotated genes: acrosome reaction (10); penetration of zona pellucida (2); fusion of sperm to egg plasma membrane involved in single fertilization (16); egg activation (8); sperm-egg recognition (26); female pronucleus assembly (1)
Aspect: biological process
Evidence codes: IBA biological aspect of ancestor; IEA electronic annotation; ISS sequence or structural similarity

Genes annotated directly (3):
- ACR (acrosin): involved in, IEA; ISS
- CD9 (CD9 molecule): involved in, ISS
- HEXB (hexosaminidase subunit beta): involved in, ISS

Genes annotated directly: involved in, IEA (15):
AQN-1 AWN CD46 FETUB ITPR1 IZUMO1R NPR2 P24020 P26322 PSP-I PSP-II SLC22A16 SPA17 SPAM1 SPMI

Genes annotated directly: involved in, IBA (8):
- TEX46 (testis expressed 46)
- F1SUY7
- CCDC136 (coiled-coil domain containing 136)
- CECR2 (CECR2 histone acetyl-lysine reader)
- TRPC7 (transient receptor potential cation channel subfamily C member 7)
- PRND (prion like protein doppel)
- TRPC6 (transient receptor potential cation channel subfamily C member 6)
- TRPC3 (transient receptor potential cation channel subfamily C member 3)

Further genes annotated to more specific terms (43):
A0A287AE08, A0A5G2QTR7, ABHD2, ADAM18, ADAM32, ADAM3A, ALDOA, ASTL, C16orf92, DCST1, F1RJL7, F1SP87, FER1L5, FREY1, HYAL3, IZUMO1, LOC100049687, LOC110256875, LY6K, LYZL4, LYZL6, MYH9, PLAT, PLCZ, PLCZ1,
RAB3A, RIMS1, SOFU1, SPACA3, SPACA6, SPESP1, SPPL2C, SYT8, TMEM81, TMEM95, TNP2, WEE2, ZAN, ZP2, ZP3, ZP4, ZPBP, ZPBP2
